abnormal ear distance/ position
Mus musculus (genes given as human orthologs), Harmonizome dataset MPO Gene-Phenotype Associations

anomaly in the space between or the placement of the outer ears (Mammalian Phenotype Ontology, MP_0000023)

Link: http://www.informatics.jax.org/searches/Phat.cgi?id=MP:0000023
Set type: phenotype
Association: gene-phenotype associations from phenotyping studies of knockout mice
Measurement: association by various assays depending on phenotype

Genes (23):
BMP5 CHRD CISD2 CRKL FGFR1 GLI3 HIC1 HMX1 HTT KAT6B LMNA NCOA3 NDST1 PAX6 PRRX1 SF3B2 TBX1 TBX15 TCF15 TCOF1 TWIST2 TWSG1 ZIC3
